Organism: Danio rerio
Source: Gene Ontology annotations
Aspect: molecular function
Evidence codes: EXP inferred from experiment; ISS sequence or structural similarity

Genes annotated directly (1):
- nudt1 (nudix (nucleoside diphosphate linked moiety X)-type motif 1): enables, EXP PMID:32144205; ISS

GO term: N6-methyl-(d)ATP hydrolase activity
Catalysis of the reaction N6-methyl-(d)ATP + H2O = N6-methyl-(d)AMP + diphosphate + H+.
Identifier: GO:0106431
Parent terms: is a hydrolase activity, acting on acid anhydrides, in phosphorus-containing anhydrides
